Organism: Xenopus tropicalis
Source: Gene Ontology annotations
Aspect: biological process
Evidence codes: IBA biological aspect of ancestor

Genes annotated directly (1):
- amn (amnion associated transmembrane protein): involved in, IBA

GO term: renal protein absorption
A renal system process in which proteins are taken up from the collecting ducts, glomerulus and proximal and distal loops of the nephron. In non-mammalian species, absorption may occur in related structures (e.g. protein absorption is observed in nephrocytes in Drosophila, see PMID:23264686).
Identifier: GO:0097017
Parent terms: is a renal absorption
